# Symptomatic Infantile Spasms

Organism: Homo sapiens
Source: DisGeNET, all sources
Class: Disease or Syndrome

Score 0.3 or more (6):
POMC, CRH, HSD17B4, TSC1, TSC2, UPB1

Score below 0.1, mostly text-mined (2):
- PAFAH1B1 (platelet activating factor acetylhydrolase 1b regulatory subunit 1)
- STXBP1 (syntaxin binding protein 1)

UMLS: C0393699
